cardiac muscle cell contraction
Sus scrofa, Gene Ontology annotations

The actin filament-based process in which cytoplasmic actin filaments slide past one another resulting in contraction of a cardiac muscle cell.

Identifier: GO:0086003
Parent terms: is a actin-mediated cell contraction; part of cardiac muscle contraction
Child terms with annotated genes: cardiac muscle cell action potential involved in contraction (18)
Aspect: biological process
Evidence codes: IEA electronic annotation

Genes annotated directly (1):
- TNNC1 (troponin C1, slow skeletal and cardiac type): involved in, IEA

Further genes annotated to more specific terms (18):
- ANK2 (ankyrin 2)
- CACNA1C (calcium voltage-gated channel subunit alpha1 C)
- CACNA2D1 (calcium voltage-gated channel auxiliary subunit alpha2delta 1)
- CDK5RAP1 (CDK5 regulatory subunit associated protein 1)
- KCNE1 (potassium voltage-gated channel subfamily E regulatory subunit 1)
- KCNE2 (potassium voltage-gated channel subfamily E regulatory subunit 2)
- KCNE4 (potassium voltage-gated channel subfamily E regulatory subunit 4)
- KCNE5 (potassium voltage-gated channel subfamily E regulatory subunit 5)
- KCNH2 (potassium voltage-gated channel subfamily H member 2)
- KCNJ2 (potassium inwardly rectifying channel subfamily J member 2)
- KCNJ5 (potassium inwardly rectifying channel subfamily J member 5)
- KCNJ8 (potassium inwardly rectifying channel subfamily J member 8)
- KCNQ1 (potassium voltage-gated channel subfamily Q member 1)
- PKP2 (plakophilin 2)
- SCN1B (sodium voltage-gated channel beta subunit 1)
- SCN2B (sodium voltage-gated channel beta subunit 2)
- SCN3B (sodium voltage-gated channel beta subunit 3)
- SCN4B (sodium voltage-gated channel beta subunit 4)
